GO term: positive regulation of transcription regulatory region DNA binding
Species: Rattus norvegicus
Database: Gene Ontology annotations
Description: Any process that activates or increases the frequency, rate or extent of transcription regulatory region DNA binding.
Identifier: GO:2000679
Parent terms: is a positive regulation of DNA binding; is a regulation of transcription regulatory region DNA binding
Aspect: biological process
Evidence codes: ISS sequence or structural similarity

Genes annotated directly (2):
- Pou4f1 (POU class 4 homeobox 1): involved in, ISS
- Pou4f2 (POU class 4 homeobox 2): involved in, ISS
